Organism: Homo sapiens
Source: ChEA3, ARCHS4 co-expression library
Content: the 300 genes whose expression follows the factor's most closely across public RNA-seq samples

Co-expressed genes (300):
MNS1, AGBL4, SRPK2P1, PSMD10P1, OR10X1, MTND4P29, CETN1, OR10H4, KRTAP2-5P, OR4D2, ZNF132, SRP14, HERC2P9, HLA-DPA3, ABCB4, VIRMA, INTU, ADRM1, ZNF891, GK5, ELOA3BP, RAB1B, DDX25, ODF2L, HCAR1,
SANBR, SGIP1, RPAP2, MPV17L, ZBTB37, SMG1, ZNF431, TTC3, AHSA2P, ZBTB8B, OAZ1, NSUN6, UBN2, PGBD4, WDR1, HERC2P8, HERC2P5, GOLGA8A, SZRD1, CA5A, ZNF445, CFL1, N4BP2L2, NKTR, ZNF37BP,
TARBP1, AGO3, EIF5A, FSIP2, TIGD1, ANKRD36, ZKSCAN1, AP2M1, NFX1, CAPZB, ZNF506, GALNTL6, FAM161A, PHC3, ACOT11, ZNF587, SLC9A4, SFT2D2, ZNF605, NF1, ZBTB8A, NPHP3, HTN1, ZSCAN30, OR4C46,
SNRPB, PFN1, ZNF532, RAB5C, SHPRH, VPS13B, CHD9, PRELID1, ZNF713, WTIP, B4GALNT2, LGSN, LUC7L3, SURF4, ARF1, PTGR2, LMAN2, GATAD1, ZNF382, B3GNTL1P1, KIAA1328, RPN1, OLA1P3, ABCA9, CCDC14,
FRK, ADAMTSL3, MCF2L2, ZNF793, IRGQ, PPP4C, GTF2IRD2, TCEANC2, ZNF280D, BSG, GET3, CLN5, MDM4, ZNF117, ACTB, PSMD2, STARD9, CCDC122, ZNF70, AP2S1, GNRHR2, PKMP1, FAM228B, SDF4, TUT4,
MIPOL1, TAGLN2, BMS1P1, PIAS2, DDX17, ASPA, TSLIG3C, ZNF850, SMARCA5, BPTF, NUGGC, RUFY2, SLC25A16, BRWD1, CYSLTR1, TYW5, LRRC34, FAM221A, RILPL1, ZNF419, ZNF33CP, TAX1BP3, ZNF621, ARID1B, ZNF37A,
ZFP14, ZNF785, PGAM1, RHOC, COPE, MSI2, MRPL12, PES1, WDPCP, ZNF519, ARGLU1, WDR73, TSSC2, FAM227A, CCDC144A, LRRC59, BAZ2B, TMED9, SLC25A39P1, ASTN2, SLC35E3, NACC1, ZDHHC15, WDR27, GNB2,
ZNF562, ASB3, WDR17, LUC7L, DDX50P1, ADGRD2, NAPA, PCDHA9, ZNF8, ARF5, HELB, TCF23, RIMS2, GABPB2, ORC4, ZNF2, TRAF7, MORN3, DPY19L2, SLC39A1, KCNB1, CHD6, FBXL20, WHAMMP3, SCAI,
SUZ12P1, PAAF1, GOLGA8B, CFAP69, RNFT2, SPATA6L, TNRC6B, ZNF662, ARHGDIA, TMEM212, AKAP9, CYC1, TKT, PPIB, CATSPER2, NME2, CA5B, MGAT4C, PKM, TBC1D32, MTCO1P19, SRM, YKT6, ZYX, CFAP54,
CLPTM1, GSG1, ZNF320, PCLO, ATP9B, SEC61A1, ZNF83, SPIRE2, REV3L, ZNF529, GSTO1, IFT20, PPP1R14B, FKBP1A, FXR1, PNISR, CCDC125, POLR2J3, TRMT9B, ENOSF1, P4HB, RBM42, ZNF780B, SSBP2, ASB18,
LRRC36, GPATCH2L, XPNPEP3, DZANK1, U2AF2, RGPD5, MBD5, SLC2A11, BDP1, ABHD18, ARF3, GRINA, BNIP3P28, HACE1, EHD1, ELOVL1, IPO5P1, ASH1L, PTPA, ZNF667, KANSL1L, TLCD2, PPIF, MYDGF, HEMK1,
TPD52L2, DOP1A, GPX4, PHB1, CHD2, CCDC86, CAPN1, ZNF566, LONP2, EPB41L4A, S100A11, RBM5, XKR9, LYRM7, KDM4C, C2CD3, AURKAIP1, RPP14, RPS6KA5, ARL17B, PPP1CA, KIR3DX1, ZNF26, ZNF556, APH1A

Transcription factor: ZNF514 (zinc finger protein 514)
